Organism: Mus musculus (genes given as human orthologs)
Source: Harmonizome dataset MPO Gene-Phenotype Associations
Set type: phenotype
Association: gene-phenotype associations from phenotyping studies of knockout mice
Measurement: association by various assays depending on phenotype

Genes (92):
- ACACB (acetyl-CoA carboxylase beta)
- AGPAT2 (1-acylglycerol-3-phosphate O-acyltransferase 2)
- AKT1 (AKT serine/threonine kinase 1)
- ANGPTL2 (angiopoietin like 2)
- ARHGAP1 (Rho GTPase activating protein 1)
- ARHGAP5 (Rho GTPase activating protein 5)
- B4GALT1 (beta-1,4-galactosyltransferase 1)
- BAG3 (BAG cochaperone 3)
- BMAL1 (basic helix-loop-helix ARNT like 1)
- BRCA1 (BRCA1 DNA repair associated)
- BSCL2 (BSCL2 lipid droplet biogenesis associated, seipin)
- BUB1B (BUB1 mitotic checkpoint serine/threonine kinase B)
- CAV1 (caveolin 1)
- CBS (cystathionine beta-synthase)
- CBY1 (chibby 1, beta catenin antagonist)
- CCDC57 (coiled-coil domain containing 57)
- CDKAL1 (CDKAL1 threonylcarbamoyladenosine tRNA methylthiotransferase)
- CHD2 (chromodomain helicase DNA binding protein 2)
- CIDEC (cell death inducing DFFA like effector c)
- CISD2 (CDGSH iron sulfur domain 2)
- CNOT3 (CCR4-NOT transcription complex subunit 3)
- COL5A2 (collagen type V alpha 2 chain)
- COL5A3 (collagen type V alpha 3 chain)
- CSF2 (colony stimulating factor 2)
- DGAT2 (diacylglycerol O-acyltransferase 2)
- DHCR24 (24-dehydrocholesterol reductase)
- DSE (dermatan sulfate epimerase)
- DSG4 (desmoglein 4)
- EBF1 (EBF transcription factor 1)
- EFEMP1 (EGF-like fibulin extracellular matrix protein 1)
- EFEMP2 (EGF-like fibulin extracellular matrix protein 2)
- ERCC1 (ERCC excision repair 1, endonuclease non-catalytic subunit)
- EWSR1 (EWS RNA binding protein 1)
- FABP5 (fatty acid binding protein 5)
- FBN1 (fibrillin 1)
- FGFR2 (fibroblast growth factor receptor 2)
- GABBR1 (gamma-aminobutyric acid type B receptor subunit 1)
- GATM (glycine amidinotransferase)
- GNAS (GNAS complex locus)
- GUCY2C (guanylate cyclase 2C)
- HELLS (helicase, lymphoid specific)
- HNF1A (HNF1 homeobox A)
- HR (HR lysine demethylase and nuclear receptor corepressor)
- IKBKG (inhibitor of nuclear factor kappa B kinase regulatory subunit gamma)
- INS (insulin)
- INSIG1 (insulin induced gene 1)
- ITPRID2 (ITPR interacting domain containing 2)
- KCNJ11 (potassium inwardly rectifying channel subfamily J member 11)
- KL (klotho)
- KRT71 (keratin 71)
- LBR (lamin B receptor)
- LEF1 (lymphoid enhancer binding factor 1)
- LIPA (lipase A, lysosomal acid type)
- LIPE (lipase E, hormone sensitive type)
- LMNA (lamin A/C)
- MAPK8 (mitogen-activated protein kinase 8)
- MBD5 (methyl-CpG binding domain protein 5)
- MCOLN1 (mucolipin TRP cation channel 1)
- MIR378A (microRNA 378a)
- MPV17 (mitochondrial inner membrane protein MPV17)
- OSMR (oncostatin M receptor)
- PDYN (prodynorphin)
- PGF (placental growth factor)
- PHF2 (PHD finger protein 2)
- PLIN1 (perilipin 1)
- PLIN2 (perilipin 2)
- POLG (DNA polymerase gamma, catalytic subunit)
- POU3F2 (POU class 3 homeobox 2)
- PPARD (peroxisome proliferator activated receptor delta)
- PPARG (peroxisome proliferator activated receptor gamma)
- RASSF9 (Ras association domain family member 9)
- RLN3 (relaxin 3)
- SAMD4A (sterile alpha motif domain containing 4A)
- SERPINE1 (serpin family E member 1)
- SERTAD2 (SERTA domain containing 2)
- SH3KBP1 (SH3 domain containing kinase binding protein 1)
- SH3PXD2B (SH3 and PX domains 2B)
- SIK3 (SIK family kinase 3)
- SIRT6 (sirtuin 6)
- SIRT7 (sirtuin 7)
- SMTN (smoothelin)
- SQSTM1 (sequestosome 1)
- SRA1 (steroid receptor RNA activator 1)
- STEAP4 (STEAP4 metalloreductase)
- TERF2IP (TERF2 interacting protein)
- TGFB1 (transforming growth factor beta 1)
- TK2 (thymidine kinase 2)
- TP53 (tumor protein p53)
- TRPV1 (transient receptor potential cation channel subfamily V member 1)
- TWIST2 (twist family bHLH transcription factor 2)
- ZFP36 (ZFP36 zinc finger CCCH-type)
- ZMPSTE24 (zinc metallopeptidase STE24)

Set: abnormal hypodermis morphology
any structural anomaly of the irregular layer of loose connective tissue containing fibroblasts, adipose cells, and macrophages, that is immediately deep to the skin and superficial to the deep fascia; usually consisting primarily of a fatty layer and may also include a muscle layer and/or a fibrous layer, or it may occur as a membranous layer only, being nearly devoid of fat; it contains skin ligaments extending between the dermis and deep fascia, cutaneous nerves, and superficial vessels, with terminal branches passing into the skin layers (Mammalian Phenotype Ontology, MP_0003705)
Link: http://www.informatics.jax.org/searches/Phat.cgi?id=MP:0003705
